Organism: Mus musculus
Source: Enrichr library KEGG 2019 Mouse
Set type: genes taking part in a curated pathway
Resource: https://www.kegg.jp/

Genes (105):
1810009J06Rik, Pla2g10, Clca1, Rab11a, Try5, Atp1a4, Adcy8, Clca3b, Ctrb1, Adcy5, Pla2g2d, Atp1b1, Slc4a2, Cpa1, Plcb2, Kcnma1, Pla2g12a, Atp1a3, Rac1, Clca4b, Atp1b2, 4930544G11Rik, Ctrl, Pla2g5, Cpa3,
Pla2g2c, Tpcn2, Adcy3, Clca4a, Pla2g2a, Itpr1, Rhoa, Prkca, Adcy6, Slc4a4, Cpa2, Slc12a2, Slc9a1, Atp2a1, Pla2g3, Rab27b, Clca2, Pnlip, Gnaq, Cela2a, Sctr, Plcb4, Bst1, Pla2g12b, Adcy1,
Prss3l, Clca3a1, Pnliprp2, Atp2b4, Adcy9, Fxyd2, Cckar, Prkcg, Adcy7, Rab3d, Atp1a1, Cela3b, Atp2a3, Pnliprp1, Atp1b4, Ryr2, Sct, Cd38, Rap1a, Itpr3, Itpr2, Atp2b1, Slc26a3, Adcy4, Rap1b,
Cpb2, Cpb1, Atp1a2, Atp2b3, Atp1b3, Pla2g2f, Plcb1, Kcnq1, Trpc1, Amy2a4, Atp2a2, Prkcb, Rab8a, Atp2b2, Clca3a2, Plcb3, Pla2g2e, Cck, Cftr, Cel, Try10, Prss2, Amy2b, Adcy2, Try4, Prss3b,
Ca2, Gnas, Pla2g1b, Chrm3

Gene set: Pancreatic secretion
